# PMC8284654-ppat.1009278.s006.xlsx-ExtDataTable6 Xdde-Ensembl HS ID MAP3K14

Organism: Homo sapiens
Source: Enrichr library Rummagene kinases
Set type: gene sets mined from supplementary tables of open-access papers
Resource: https://rummagene.com/

Genes (165):
ATXN7 ALG1 CALR GALNT3 SCRN2 TMED7-TICAM2 ELL2 WDR54 CPEB4 PLCL2 RAB8B IFNAR1 ZBTB44 GHDC ULBP1 TRPT1 XRN1 FASTK RICTOR CHSY1 SAMD9L LAIR1 PRF1 TBX21 BIRC8
STK38L THY1 CNTROB BAZ1A PHACTR4 OSGIN2 SESN3 VEGFA GZMB RNF144B RO60 ZNF703 TMEM164 JAKMIP1 TOR1AIP2 AFF1 MADD PRR5L PLXNC1 MYO1E NCOA4 TNFSF13B ZC3HAV1 PIK3CB SKAP1
LPGAT1 TOR1AIP1 CTSW SMCHD1 CFLAR CENPT EMB XIAP LAIR2 TNFAIP6 STX3 SCYL2 LCK PLVAP CHD7 RELB SDR39U1 AGTPBP1 TBK1 SERPINB6 MAPK12 SDE2 MTF1 DAPP1 KIF13A
CMA1 KDM7A FYB1 RNF13 FMR1 ALG1L2 PORCN BUD23 LRRK2 SLK LCOR GZMH GPR65 PHACTR2 PCDH1 TRIM3 SHOC2 DCUN1D3 NAMPT PTK7 HYI FAM111A DMXL2 APBB1 USP15
AMT NPRL2 IFNLR1 PIK3AP1 ULBP3 DRAM1 WIPI1 TMED7 RHOQ TSEN54 ZSCAN12 LPP STIM2 ATP11A CTSF SV2A ACP3 FOXO3 GSAP FGL2 VCPIP1 SH2D2A KCNJ2 BACH1 PGAP3
TLR4 PCGF5 HK2 RMND5A AGFG2 PDE3B ACSL4 DNPEP CCL5 VRK2 ULBP2 OSBPL7 PIBF1 LIN52 MAP3K6 TANK CLEC12A UBASH3A CLSTN3 CA11 JAK2 FEM1B NCR3 PTPRJ CX3CR1
FAM135A CREBRF TUT7 IL2RB ARNT ABCC5 MAN1A2 NKG7 UGCG CEP131 ACTN3 HDAC10 CHD1 RRAGD ABCA1

Study: PMC8284654
